protein localization to nucleus
Homo sapiens, Gene Ontology annotations

A process in which a protein transports or maintains the localization of another protein to the nucleus.

Identifier: GO:0034504
Synonyms: protein localisation to nucleus; protein localization in cell nucleus; protein localization in nucleus
Parent terms: is a protein localization to organelle
Child terms with annotated genes: protein import into nucleus (94); maintenance of protein location in nucleus (20); protein localization to nuclear envelope (12); protein localization to nucleolus (14); protein localization to condensed nuclear chromosome (1); protein localization to nucleoplasm (4)
Aspect: biological process
Evidence codes: IBA biological aspect of ancestor; IDA direct assay; IEA electronic annotation; IMP mutant phenotype; IPI physical interaction; ISS sequence or structural similarity

Genes annotated directly (30):
- ABCA7 (ATP binding cassette subfamily A member 7): involved in, ISS
- BRAT1 (BRCA1 associated ATM activator 1): involved in, IDA PMID:39032489
- CALR (calreticulin): involved in, IDA PMID:15998798; IEA
- CDKN2A (cyclin dependent kinase inhibitor 2A): involved in, IDA PMID:10360174
- CNEP1R1 (CTD nuclear envelope phosphatase 1 regulatory subunit 1): involved in, IDA PMID:22134922
- COL1A1 (collagen type I alpha 1 chain): involved in, IDA PMID:20018240
- CTDNEP1 (CTD nuclear envelope phosphatase 1): involved in, IDA PMID:22134922
- DVL1 (dishevelled segment polarity protein 1): involved in, IMP PMID:10330181
- GBP2 (guanylate binding protein 2): involved in, IDA PMID:21151871
- GCKR (glucokinase regulator): involved in, IBA
- HHEX (hematopoietically expressed homeobox): involved in, IDA PMID:18713067
- IPO4 (importin 4): involved in, IDA PMID:14718166
- LMNA (lamin A/C): involved in, ISS; IEA
- MDM2 (MDM2 proto-oncogene): involved in, IDA PMID:10360174
- MSX1 (msh homeobox 1): involved in, IDA PMID:15705871
- NUAK2 (NUAK family kinase 2): involved in, IMP PMID:32845958
- PAF1 (PAF1 component of Paf1/RNA polymerase II complex): involved in, IMP PMID:22046413
- PIKFYVE (phosphoinositide kinase, FYVE-type zinc finger containing): involved in, IMP PMID:17909029
- RAP1GDS1 (Rap1 GTPase-GDP dissociation stimulator 1): involved in, IMP (has input RAC1) PMID:12551911
- RPL11 (ribosomal protein L11): involved in, ISS; IEA
- SIX1 (SIX homeobox 1): involved in, IDA PMID:19497856
- SIX4 (SIX homeobox 4): involved in, ISS; IEA
- TOPORS (TOP1 binding arginine/serine rich protein, E3 ubiquitin ligase): involved in, IMP PMID:20188669
- TOR1A (torsin family 1 member A): involved in, IMP PMID:18827015; ISS; IBA; IEA
- TOR1AIP1 (torsin 1A interacting protein 1): involved in, ISS
- TOR1B (torsin family 1 member B): involved in, IBA
- XPA (XPA, DNA damage recognition and repair factor): involved in, IMP (has input XPA) PMID:1601884
- YWHAE (tyrosine 3-monooxygenase/tryptophan 5-monooxygenase activation protein epsilon): involved in, IMP PMID:29769719
- ZBTB7A (zinc finger and BTB domain containing 7A): involved in, IMP PMID:15917220
- ZNF200 (zinc finger protein 200): involved in, IPI with PRMT3 PMID:39513743

Genes annotated directly: involved in, IEA (5):
HDGF, PML, SRSF1, TRAF3IP2, ZBTB16

Further genes annotated to more specific terms (133):
GPN1 AKIRIN2 NUP155 PTTG1IP POM121B KPNA6 IPO5 ASF1B TMEM201 BCL3 WRAP53 NUP93 STK3 INTS13 KPNB1 FAM53C SPRN TERT IL33 FAM76B IPO9 KPNA2 NOTCH1 KPNA5 RGPD2
PPP1R10 KPNA3 NUP153 RANGAP1 KPNA7 TPR RGPD3 STAT3 ARL2 NUP62 NUP160 TSC2 NOC4L RGPD8 RPL23 TAF8 GPN3 FAM53A EIF4ENIF1 HNRNPU ARL2BP NUP35 E2F3 SYNE1 RPF2
MORC3 WRN TNPO2 SKP1 IPO11 MAJIN KPNA4 CBLB NUP54 APPL1 FYRD1 TMEM147 NOP53 FAM53B PARK7 TAF3 DKC1 SP100 IPO13 MMP12 HEATR3 SQSTM1 SUN2 PGR BARD1
HEATR1 NUTF2 RGPD1 ELAVL1 SNUPN TOR1AIP2 UTP25 NUP214 PRICKLE1 POM121C BBS4 TNPO3 NUP85 SUN1 GRM5 POM121L2 NUP188 IPO8 RAN SIRT6 RANBP6 NOP14 LMNB1 ADAR HIKESHI
TMCO6 KPNA1 POM121 RGPD4 NUP98 NUP133 RPAIN SEC13 NUP50 CFL1 ASF1A SYK APPL2 LMNB2 TNPO1 SUPT7L RGPD5 NPM1 RRS1 UTP14A NOL8 IPO7 RANBP17 NUP88 RRP7A
NPAP1 STK4 PHB2 NUP107 G2E3 ATF2 PINX1 RANBP2
